Organism: Candida albicans SC5314
Source: Gene Ontology annotations
Aspect: biological process
Evidence codes: IGI genetic interaction

Genes annotated directly (1):
- GAL1 (galactokinase): acts upstream of or within, IGI with SGD:S000000224 PMID:3062368

GO term: galactose transmembrane transport
The process in which galactose is transported across a lipid bilayer, from one side of a membrane to the other. D-galactose is widely distributed in combined form in plants, animals and microorganisms as a constituent of oligo- and polysaccharides; it also occurs in galactolipids and as its glucoside in lactose and melibiose.
Identifier: GO:0015757
Parent terms: is a hexose transmembrane transport
